# PD229270

Organism: Homo sapiens
Source: Probes & Drugs

Targets (6):
- ALDH1A1 (aldehyde dehydrogenase 1 family member A1): biochemical pActivity 4.4
- NPC1 (NPC intracellular cholesterol transporter 1): biochemical pActivity 5.6
- POLB (DNA polymerase beta): biochemical pActivity 4.05
- PTPN11 (protein tyrosine phosphatase non-receptor type 11): biochemical pActivity 6.45
- RAB9A (RAB9A, member RAS oncogene family): biochemical pActivity 5.5
- SMN1 (survival of motor neuron 1, telomeric): biochemical pActivity 4.95
